Transcription factor: M1BP (Motif 1 Binding Protein)
Species: Drosophila melanogaster
Database: UniBind robust binding sites
Method: ChIP-seq peaks with a well-placed motif match, within 500 bases of a transcription start site

Genes with a site, most supported first (2126):
CG3436, spen, CG33635, Rpp30, smo, CG17078, CG3625, ebi, AP-2alpha, RpLP1, CG13690, CG11885, CG13692, MED15, lwr, Nle, Sf3b1, CG3662, drongo, lncRNA:CR44060, S, ast, Tango14, capt, CG5126,
Tgt, RFeSP, CG17660, mRpL48, Rim2, Wdr62, CG15356, CG15362, tho2, Tbcd, CG11723, AIF, CG10874, papi, Rab5, Axud1, Eogt, PIG-Wa, oaf, Slh, ND-B17.2, Arpc5, RpS21, CG3104, CG2991,
NTPase, Bem46, Chd1, okr, CG3558, Mad, gkt, Hydr2, GramD1B, Ptpa, CG9662, Snx1, CG12795, msl-2, ND-PDSW, Naprt, RpL40, l(2)k05819, CG3652, morgue, Elp3, Gs1l, RpL27A, Jon25Bi, Marcal1,
eIF3i, l(2)05714, CG14043, CG31650, CG33995, CG44000, CG44001, His3.3A, CG14036, Nepl3, RpL37A, asRNA:CR45305, Pgant5, CG5828, ND-13A, Ncoa6, lncRNA:CR44985, Lam, Hel25E, CG9171, Kdm5, CG9107, slmo, IPIP, Arpc4,
WDR79, PDZ-GEF, Cpr, Pez, retm, frj, HemK1, mmy, CG9536, Daxx, Sec61alpha, lncRNA:CR45463, epsilonCOP, KFase, Phf5a, CG31638, CG31637, IFT52, COX5B, CG13766, CG31635, Tango1, Ube4A, CG31636, Nse1,
Nhe3, Tsp, Aatf, Liprin-alpha, Rca1, Rat1, Polr1F, Wee1, x16, Hrb27C, Coprox, sip2, snRNP-U1-70K, Sem1, Nuf2, MICU1, CG13784, mEFG1, CG5181, chm, muc, Ziz, mts, Rack1, CG34132,
SmE, CG7231, Snoo, Cka, poe, Trf, MED20, Bsg, asRNA:CR45257, Mcr, CG8475, CG8460, Btk, strat, mtsh, RpS13, CSN8, Pp2A-29B, fy, emb, lncRNA:CR44991, raw, alien, CG18661, borr,
Cks30A, CG33298, CG17855, Mtpalpha, Pka-C1, hoip, Fkbp59, Srp54, Etl1, CG4658, CG5846, CG5850, Pen, RpL7, Ripalpha, CG34159, CG5727, ath, bsk, CG31717, CG4957, nmd, RnrL, Schip1, Cox10,
dpr19, CG33303, Nup107, CG6700, porin, Dnz1, aurB, Stam, Tmem214, YL-1, ATPsynG, SCAR, Nup154, Csl4, Nup160, RfC38, CG4751, Dlg5, CG4970, crol, CycY, esc, CG6686, CG34163, dgt2,
zuc, escl, Hacd1, Wdr81, Pex19, Ced-12, ThrRS, Patsas, Rab6, Phae1, CG6583, crok, bun, CCT4, CG6153, Pih1D1, MRP, Ube4B, CG9933, CG16974, Edem2, CG16972, Pect, CG10859, CG7110,
kuz, TM9SF4, CG16863, INE-1{}2308, Sec71, Adat1, CG16865, Sos, PolG1, Arpc1, Orc5, CG33090, Rab14, l(2)34Fd, spel1, NC2beta, Ankrd49, ck, CG33679, TfIIS, stc, lace, ND-B17, twe, CG4935,
pkaap, c(2)M, GMF, cni, fzy, grp, squ, Cyt-c-p, Tsen2, CR43671, micropia{}3335, Prosbeta4, Nubp1, glu, ChLD3, BuGZ, LSm7, AspRS-m, CLIP-190, BicD, Sgt, cass, kel, JMJD4, INE-1{}3502,
RpS26, tos, CG10383, CG10338, CG10376, CG10343, Faf2, Grip71, Nak, Tango6, Swip-1, EMC5, RpL30, CG10492, CG10561, CG17568, cyst, Dpm1, CG10137, fs(2)ltoPP43, bwa, CR43158, Max{}5289, CG2614, brun,
CG2617, dia, Rhau, RPA2, Nthl1, INE-1{}5331, CG9257, l(2)05287, CG8679, CG8677, l(2)k14505, CG8671, crc, Lamp1, 1360{}504, CG3651, I{}6055, CycK, Clamp, lncRNA:CR44809, 1360{}1967, Tif-IA, Nipped-B, hrm, kune,
Cndp2, l(2)09851, Src42A, Act42A, Tbce, Ars2, Dpit47, Adf1, SdhB, mim, CheB42c, vimar, CG17002, CG30156, Tsp42Ee, Glo1, INE-1{}3049, Eaf, kappaB-Ras, CG30503, p47, Aldh-III, wech, Cyt-b5, lncRNA:CR44209,
CG1598, Corin, LRR, Coq9, Gdap2, CanB2, mir-4980, FBtr0309694_df_nrg, sax, Nop17l, TTLL12, puml, Cul1, CG12159, Kdm4A, ACC, Nup44A, lig, CG17977, Vps28, kermit, Lpin, Mlh1, CG14757, LRP1,
pnut, CSN7, Lnpk, rgr, Vps25, CG8635, Acsl, gcl, CG14767, stmA, Sec31, Spt, CG8243, CG8230, FBgn0033356, Tom7, FBgn0053199, babo, Vang, Mys45A, Phax, Su(var)2-10, CG18659, Hydr1, Prp38,
shrb, CG8026, CG45085, Gnptab, VhaAC45, Pkn, asRNA:CR45132, CG33774, Nt5c, Not1, CG12929, RpL31, Map60, Uba1, CG30001, Sting, Vamp7, Sec24AB, CG1513, tea, Mef2, CG1418, eIF3j, CG1371, CG18011,
asRNA:CR43467, Syb, RNaseZ, CG12909, Caf1-105, CG11777, Git, Elp2, Mat1, CG33144, lncRNA:CR44299, Prosbeta5, dgo, LTV1, CG30016, nclb, 1360{}4248, Taf5, Pex6, cag, CG12942, ND-B14, CG9067, Vhl, Fbl6,
CG42336, Fpps, CG7745, CG12384, CG13204, Tapdelta, Egm, atos, CG9003, CG34228, ERp60, eEF1alpha1, MCPH1, rho-7, CG8298, Mppe, pds5, CG18343, INE-1{}4956, Hen1, bsd, Prp8, CCT5, Oda, EndoG,
asRNA:CR45264, CG8860, SmF, CG8858, snoRNA:Me28S-C3420b, RpS11, CG8839, ana3, Nup54, CG43204, Dyb, CG8818, CG8569, Amph, lncRNA:CR45279, spt4, Mvk, CG33672, CG8778, ZnT49B, ox, Dgkepsilon, Nacalpha, Ack-like, TppII,
ND-MWFE, GLaz, Spt-I, Kdm4B, Dp, Fsn, arr, cbc, cid, bbc, drk, mars, Nadk1a, Roe1, Syngr, CG30484, Echs1, asRNA:CR44367, tum, Uba3, CG16935, CG13344, shot, CtsL1, Rpn13,
CG6701, cg, mRpS16, RpS23, Opa1, Snrk, Usp20-33, Hsc70-5, CG8531, CG17385, Sin1, PRAS40, Su(var)2-HP2, Trs31, Spred, SMC2, Ercc1, CG33506, Cyp6a22, Pcf11, INE-1{}5657, ckn, aPKC, pcs, CG7639,
CG10265, Polr2K, CG8089, CG7544, CG8093, CG11808, Arf6, CG8155, unc-5, Tirant{}834, Pms2, lncRNA:CR44458, dup, SRPK, CG30467, tun, sli, Mlf, ATPCL, Tmem131, CG8388, CG8389, EMC7, casp, Dg,
mRpL34, Rho1, CG8414, spin, Got1, CG10731, lbk, Lis-1, CG8441, clu, Shark, csul, fidipidine, Khc, CG33017, CG7755, CG9068, INE-1{}4501, CG8060, RpS15, RpLP2, Dolk, RalGPS, Psi, eEF1beta,
ste24a, AsnRS-m, NiPp1, CG6805, Paip1, Dark, Sply, CG6984, cnk, CG14478, qkr54B, Tes, CG30103, APC10, CG4866, Ns2, POSH, Rab4, Dcr-2, icln, RhoGAP54D, P32, Snx16, CG4975, CG4984,
CG34195, Hyccin, PIG-A, Vps50, sub, OstDelta, asRNA:CR44416, thr, lncRNA:CR44417, Pcl, CG5721, slim, Ttd14, Atg7, Sec6, zda, Gint3, CG42306, Sik3, Phb2, CG15118, CG15111, ena, CG11906, mip40,
Tab2, Acadvl, EndoB, Fak, Spt5, RpL11, betaTub56D, mei-W68, par-1, hrg, Ate1, Hsl, CG16868, tapas, MED8, CG8929, CG13430, BORCS7, Nnf1a, HnRNP-K, CG9945, Hil, DMAP1, Tcs1, Polr3K,
Fem-1, Ipk1, Dso2, CG9344, CG30291, grau, CG9346, Gar1, CG34396, Xbp1, Isha, hng1, MFS16, dom, CG30394, bisc, Sdc, CG18870, mahj, eIF3k, Tim10, Ppcdc, CG42496, CG42497, CG11474,
Synj, Plekhm1, mei-S332, Vrp1, NtR, GM130, CG3045, Fbxo42, CG11170, MED16, CG4294, RpS16, Vps20, CG2852, blw, CycB, EMC8-9, MED23, Gmer, CG9890, l(2)k09913, CG3500, CG9875, Golgin245, CG13551,
lncRNA:CR44784, CG30414, CG3520, flea{}877, l(2)dtl, sigmar, CG5504, egl, CG5532, Ssrp, CG5543, Nxt1, asRNA:CR44807, TBPH, Cpes, CG5569, DCP1, DNAlig1, Nap1, kcc, CG3803, thoc5, alpha-Catr, CG16787, Alas,
CG3907, Xxylt, Not11, IntS1, sei, gammaSnap1, gek, Zfrp8, tamo, Naa35, Rpn8, Slik, Ir60b, Letm1, uri, Usp15-31, CG3894, CG12848, Eps-15, asRNA:CR44067, key, CG30423, NKAIN, asRNA:CR43466, CG3776,
RpL19, CG6845, CG7049, Mtch, CG34140, Mkp, Prp4k, thoc7, Dis3l2, DIP2, wac, RhoGEF3, fwd, Atac3, Ptpmeg, CG1233, Cdc5, klar, BORCS6, Cypl, Hipk, lncRNA:CR43334, Vti1a, trio, CG9205,
Rac1, Acat2, ND-ACP, Hmbs, CG2211, indra, CG9166, Ptp61F, CG12084, CG12091, pns, CG7879, CG12104, CG18170, CG33791, Bgb, Mettl2, Vta1, CG7970, Srrm234, CG7974, drpr, JTBR, CG42676, CG12024,
CG12025, HBS1, mu2, Cnb, CG9018, ACXD, CG32301, Elp5, CG1275, oxt, CG13807, Svil, Spn, msn, dos, ProRS-m, Snup, CG42304, CG12093, Atg2, Prx4, S{}915, scramb2, Sk2, PAN3,
CG32486, CG11537, Alg2, Usp5, BtbVII, Asciz, CG32280, CG32278, CG32281, CG32276, gry, Larp4B, ZnT63C, PIG-C, CG12016, Dpm2, kst, Drsl6, eIF5B, armi, CG46463, CG32267, CG42324, Eip63E, CG32264,
PIG-B, CG32263, Gr63a, Lamtor4, Ubi-p63E, Sc2, CG14985, Mul1, CG11593, Rcd5, CG14995, Fit1, ens, RfC4, Ras64B, Rop, Ero1L, pav, CG1265, ago, CG15012, Fdx2, PMP34, Cip4, mRpS6,
Uev1A, Membrin, sinu, bc10, l(3)psg2, Usp47, CG10576, Txl, vito, Myt1, Pmi, PGRP-LD, Bre1, kri, S6k, PolE2, CG5592, CG7386, Tnpo, Sf3b6, zpg, Rexo5, Ist1, CG10077, CG9948,
Surf1, Uqcc1, sgl, Mis12, msl-3, BBS1, CG14829, BHD, Neos, RpL18, mei-P22, mRpL50, MED4, asRNA:CR43470, RhoGEF4, Rint1, lark, eco, Sh3beta, akirin, CG7492, CG7457, pbl, Tmem43, lncRNA:CR32368,
roo{}952, INE-1{}6184, Cds, Uba2, Nmt, mthl7, Uxs, MED24, Arl5, CG13671, Cpsf6, Oseg1, Exo70, Cbl, CG6683, rhea, Nelf-E, RpL14, CG5026, CG5068, smg, CG5087, CG4911, CG4942, bol,
Dhpr, 412{}962, Pdxk, CG4080, eIF4E1, CG4022, Cpsf5, Shc, Atat, RpS17, MTF-1, CG3529, INE-1{}2147, CG3408, asRNA:CR45874, RpS9, Cyp40, Ubc4, SH3PX1, CG18178, CG14174, defl, nbs, Naa60, RasGAP1,
CG10809, Ciz1, iPLA2-VIA, CG6674, CG42455, vnc, E(z), Cnep1r2, CG8003, CG32066, simj, CG6418, Blos4, CG6409, galla-2, Aps, emei, CG34012, Sod1, Ufd1, NaPi-III, CG42671, CG6163, lncRNA:CR45036, Duba,
CG11658, FBgn0261353, FBgn0261381, crim, twy, CG10907, Klp68D, CycA, Grip163, ND-SGDH, RhoGAP68F, Nrx-IV, eIF3l, CG32099, Tsen54, app, CG32100, CG32104, CG10616, CG10638, CG10681, CG10646, vih, eIF2beta, nst,
Tsf2, CG34242, Klc, CG10984, Atg1, CG11267, Adk2, RpS4, Syx13, Poc1, cmb, JMJD7, CG10738, DCTN1-p150, CG8833, Nprl3, upSET, CG6833, nuf, mop, bmm, Tdrd3, NHP2, FBgn0266452, CG7857,
gdl, gdl-ORF39, CG7945, dop, AIMP2, Pka-C3, GXIVsPLA2, CG10516, Brr2, hzg, mRpS31, mib1, Mbs, Tasp1, CG5235, ClC-c, Zn72D, Taf4, Strump, elg1, Trs20, PDCD-5, MED10, Golgin104, Tcs3,
roq, fax, TyrRS, CG33158, mbf1, UQCR-C2, Syx8, CG32163, tra, CG4098, Prosbeta6, Abl, Baldspot, CG13032, zetaCOP, Dab, Lasp, CG43954, eIF3e, TSG101, Lmpt, Ogdh, CG6664, Papst2, scaf6,
Afg3l2, HB{}3969, COX7B, Sec3, frc, Coq4, QIL1, UQCR-Q, CG46525, Nedd4, Vps60, anchor, Crtc, MED19, CG7430, Prestin, Wdr92, not, Sgf11, CG32202, MED11, Nufip, Atg3, Indy, lncRNA:CR32027,
Uggt, Rad9, CG3808, Ugt316A1, Sfxn2, MESR6, Gem2, nes, Bet1, Max, Mettl5, CG42374, CG9231, CG9330, ash1, Taf6, asf1, l(3)76BDm, wnd, Rnf146, Gbeta76C, CG8765, SREBP, CG42637, Gyc76C,
Deaf1, Fibp, Su(Tpl), asRNA:CR43889, Rpn1, Su(z)12, Pfdn6, CG8004, RhoGDI, CG7668, gig, CG7328, Su(var)3-3, polo, alphaSnap, kin17, trbl, CG5274, CG5262, Las, Psn, FBgn0036998, CG32428, ZnT77C, ND-39,
BNIP3, mTerf3, CG5104, Pex14, CG3698, tzn, CG3634, HIPP1, skd, Pdss2, Polr3E, CG10584, siz, CG10581, CG10565, chb, CG9391, Pc, Tbc1d8-9, CG32436, Aef1, barc, CG5664, CG7202, CG7519,
Hr78, asRNA:CR43933, Cdk12, Arv1, Mkrn1, Rpn10, VhaM9.7-b, COX8, EMC10, FBtr0304509_df_nrg, S1P, CG11307, MED1, ORMDL, Als2, CG11248, CG11247, Polr2H, CycH, CG7407, CG32448, CR46526, CG7148, mub, PolH,
CG14562, RpLP0, CG7130, CG14450, CG11367, CG33217, Dbp80, tub, CG9855, srl, Fip1, tacc, mir-9384, FBtr0445445_df_nrg, FBtr0445446_df_nrg, atms, CG14657, Gnf1, RabGGTa, cno, mtd, CG11999, CG1161, Prosbeta7, Cerk,
lncRNA:CR44103, CG1172, PEK, ksr, CG31550, Itpr, Snm1, G5A{}5239, CG2931, Rheb, noi, Vha26, Dph4, RpL13A, Spec2, Rab23, plx, CG2100, CG1236, Dcps, Sec8, PSMG1, CG10979, Rm62, CG18048,
SmD2, Dmtn, Taf1, CG1307, twr, agt, Ufl1, CG1943, tRNA:Gly-TCC-1-2, CG31493, CG10055, lap, alphaTub84D, sgll, CG17816, ArgRS-m, CG2767, CG9667, Arl8, CG9630, tex, mir-4918, FBtr0309673_df_nrg, PNKP, COX7AL,
DppIII, Veneno, CG7963, Cks85A, TMEM216, CCT7, Pif1B, Pif1A, IscU, CG8379, Prosbeta3, Iru, CG11983, Kcmf1, Sf3b5, tgo, neur, hyx, Kdm2, pum, CG9356, CG8135, BBIP1, mura, RnpS1,
lncRNA:CR42549, AP-1mu, MBD-like, bocks, CG8312, Calr, p23, trbd, dmt, hyd, PpD3, CG12948, CG12945, CG8507, CG8516, CG9467, CG8526, FBXO11, CG3909, Mical, TAF1B, Invadolysin, Sirt6, pont, CG31278,
Rbp1, mRpL37, CG4565, CG6567, CG4511, Fdh, CG4820, RpS25, CG6689, RpL3, CG6693, Arfip, CG17721, INE-1{}2852, CG17734, CG5214, RpL24-like, CG5276, CG10898, CG14712, Elp1, Csk, CG14715, Taf12, Ho,
CG14721, Blm, CG14722, CG6923, CG43062, COX5A, glo, CG6962, CG31368, Cad87A, CG31211, CG12213, GC1, Tango9, CG5196, Dip-C, sncRNA:649, pps, Scgbeta, CG17202, CG5641, CG5245, Prosalpha2, Su(fu), Arp1,
CG12279, PolQ, CG17327, CG7518, CG44194, CtBP, CG8031, l(3)87Df, CG46280, pic, Su(var)3-7, Ravus, TBC1D5, Droj2, mRpS21, CG9799, yrt, Hrb87F, CG9588, Lkb1, omd, Ipp, Abi, twf, trx,
su(Hw), Polr2I, Set8, put, His4r, Hexim, Nup93-2, CG3817, CG6966, Glys, CG6654, CG4210, Polr2G, CG31344, Caf1-55, Tm1, MRG15, ear, CG44040, ea, CG6236, Hmt-1, mor, Hel89B, msps,
Bin1, sra, pad, SF2, Pak3, Arl6IP1, Adsl, CG18213, Trm7-32, Keap1, kuk, cal1, lute, CG5823, P5cr-2, Prx3, sll, Mps1, CG7523, alt, CG7655, Alg1, tinc, CG7785, cdm,
Ssdp, CG7985, CG7988, CG7183, 14-3-3epsilon, moi, Ada2a, Polr2D, Tgs1, l(3)05822, Dlc90F, WRNexo, Nup43, FBgn0264751, CG31122, Gos28, Cpsf73, CG7706, dind, EndoA, Mpc1, gukh, snRNP-U1-C, P5cr, GatA,
Prp18, CG6013, cdi, ATPsynD, mRpL55, FBgn0259704, FBgn0259705, vib, CG5250, Polr2M, Aptx, Ino80, Mrm2, Ire1, CG17186, Arc42, Ask1, Surf6, RhoGAP92B, CG4390, mdlc, cic, CG5191, CG16953, Septin2,
Srp72, asRNA:CR46044, bon, Pus1, CG5466, H, Lrrk, Fancd2, CG17272, Adss, CG31223, Synd, r-l, RhoGAP93B, CG7044, Tbc1d22, ppan, Obp93a, Ice2, meigo, SNF4Agamma, Smyd5, Oga, aus, mod(mdg4),
sp3, E2f1, Archease, glec, SKIP, Sar1, JMJD6, Muted, CG7071, CG34376, Rpn7, AP-2mu, CG5377, Nrx-1, AdipoR, CSN6, Dph5, CG6937, CG33107, RNF220, Dcr-1, CG6985, HP1c, vret, Ublcp1,
sav, Rassf, CenB1A, CG31365, cnc, Sec13, RpS3, Rpn9, Hmgcr, CG10214, CG10375, mbc, Nup98-96, CG33111, eIF4G2, sba, CG31141, Ndc1, RpS19b, CG5854, KrT95D, Mettl3, SMC1, Syx1A, CG13605,
mora, CG6204, SMC6, beta-PheRS, jar, crb, CG5746, CG6454, Golgin84, CG6607, CG13623, ana1, CG13625, Syx18, atl, ash2, puf, CG6695, CG31125, Polr2L, tok, CG13630, asp, CG5805, CycB3,
CG3744, CG11089, CG31381, Mink, Osbp, beta4GalT7, Smg6, 5PtaseI, veli, PQBP1, Sil1, RpS27, Nup37, sisRNA:CR46364, Kdsr, CG11858, asRNA:CR46099, GlnRS, RIOK2, Tnks, RASSF8, RpL27, SppL, CG5913, CG5447,
scrib, CG6425, Yif1, CG6420, Ets97D, CG14252, CG5815, gb, CG6051, CG42813, Hmu, bigmax, Klp98A, wdb, pins, Sce, HSPBAP1, Acp98AB, CG5003, mRpS22, CG12259, mfrn, Gp93, CG4951, Gfat2,
Moca-cyp, Noa36, Hrb98DE, jockey{}2957, htt, WASp, Apc, spg, alpha-Man-Ib, Pdhb, Vha100-1, dgt6, Rpn2, Slbp, Brd8, Cisd2, Cnx99A, jockey{}1450, CG2321, CG2006, Spase12, Kul, Wdr24, IntS11, Drice,
Rnb, ca, ncd, Vps16B, dgt1, CG15514, RpS8, Cog7, CG42557, CG42558, CG7903, Sas-6, ZIPIC, CG7943, Jasper, CG1983, CG15530, CG2218, tmod, Sap-r, Chchd3, dco, CG1542, Zwilch, rod,
pygo, RpL6, CycG, Med, pasha, CstF50, CG11563, awd, CG1910, nero, sip3, betaGlu, Acf, Mccc1, RhoGAP100F, FeCH, mod, Rad23, Gyf, INE-1{}2713, Zyx, apolpp, Dyrk3, Cadps, ewg,
CG3777, spdi, lncRNA:CR45474, CR46417, CG5273, RpL22, lncRNA:CR44966, CG16989, Rbf, MED22, CG43867, CG3704, mus81, CG3021, CG11638, CG32814, baggins{}11, Cdc45, Rpp21, pck, rush, sta, inc, Lamtor5, deltaCOP,
Coa8, trr, mRpL16, CG11596, CG4199, CG16903, Unc-76, wapl, pcx, CG3071, temp, wds, CG13760, egh, brv3, Pi4KIIIalpha, sgg, N, CG18508, CG14270, CG10803, Mnt, Parg, Rala, Tlk,
brn, Xpac, cib, GlcAT-I, CG3626, mir-303, FBtr0304271_df_nrg, FBtr0472740_df_nrg, Usf, CG15912, CG11436, CG3527, fzr, Pp2C1, Pdha, CG32767, Rnp4F, Rtel1, IntS6, MAPk-Ak2, CG42699, rux, MCTS1, Efr, sqh,
schlank, CG3566, Top3beta, wuho, Rpt4, mldr, CG15891, CG3815, CG12219, ND-B16.6, kdn, PpV, Cdc7, CG3226, Pink1, CG14440, Nf-YC, xit, CG43736, CG3032, CG4593, Sxl, CG4617, CG8300, CG1677,
CG2059, unc-119, lncRNA:CR43287, Hira, Tom40, RpS14a, Dhdds, Ubr3, fs(1)h, mys, Upf2, CG1571, UbcE2H, CG2260, CG2116, Smox, Trf2, CG12123, Es2, CG12065, CG7766, AP-1gamma, CG7065, fh, Bap111,
Zpr1, CG44532, amx, Dsor1, CG17754, ric8a, c12.2, c12.1, BCL7-like, Zdhhc8, LysRS, Hecw, nej, Dna2, ZAP3, CG2972, Ypel, ATPsyndelta, CG2909, alpha-Man-Ia, INE-1{}5324, CG17841, flw, Psf3, CG2887,
PPP4R2r, Tango5, CG2202, CG1637, Hsp60A, Ran, Dlic, rtv, INE-1{}5882, dsh, dlg1, HP5, Evi5, Drak, lncRNA:CR44556, lncRNA:roX2, nod, rho-4, CG1578, rudhira, LIMK1, Tis11, lncRNA:CR33963, Pde9, CG15717,
MFS10, CG32638, sncRNA:204, Remo, CG1764, CG1622, RpS15Aa, CG15747, CG1998, Set2, tth, Grip91, lncRNA:CR42861, Nup93-1, Clic, jub, AMPdeam, CG42271, CG14411, opm, RpL37-1, Top1, mir-4957, FBtr0309667_df_nrg, FBtr0309668_df_nrg,
mh, CG6340, Pis, Hap40, CG9281, CG15601, HUWE1, CCT6, CG8944, jockey2{}141, Mvd, Polr3A, Paf-AHalpha, mRpS30, UBL3, CG15914, Stim, Rrp47, CG8939, Prosalpha4, kat80, eas, CG9921, CG9992, CG4239,
mei-41, TH1, hang, AnxB11, eIF2alpha, Pp2B-14D, FBgn0267912, CG9784, Nup153, SNRPG, mthl1, CG32573, CG42512, mRpL22, Sap30, CG9132, CG4789, Nprl2, Polr3I, wus, CG13001, RhoGAP15B, wcy, ninja-Dsim-like{}4222, CG5004,
Chchd2, baz, CG8675, CG5445, stas, IntS2, beta-Spec, par-6, CG8188, CG8173, raskol, Arp8, CG6769, CG7772, Vps4, scu, ari-1, CrebB, betaCOP, HisRS, Bx, CG15042, CG15047, Rip11, Nup35,
Hou, Ing3, fu, CG6659, CG18259, CG6961, S6KL, CG7101, CG7326, Dora, CG7332, CG7990, CG7889, INE-1{}5590, rictor, CG32536, CG32537, car, Grip84, Tao, Naa20A, MKP-4, Rcd-1, e(y)3, Ubqn,
dome, Mer, Tcs4, CG14232, CG14230, Syx16, RhoGAP19D, CG1532, CG1529, Dd, CG1486, fliI, tty, dod, sol, peng, Septin1, GCS2alpha, INE-1{}2002, CG14621, CG12576, Cp110, CG17598, CG17600, Coa7,
Rab21
